# Arteriopathic disease

Organism: Homo sapiens
Source: DisGeNET, all sources
Class: Disease or Syndrome

Score 0.1 to 0.3 (2):
ELN, NOTCH3

Score below 0.1, mostly text-mined (99):
ACTA2, F2, MTHFR, VEGFA, APOE, ACE, F5, LPA, NOS3, SERPINE1, PROC, RBBP6, PRKRA, HPGDS, EFEMP2, ZNF415, ABO, AGER, AGT, ARSA, CAV1, CBS, CDKN2A, CDKN2B, CETP,
COL3A1, COL4A1, CPB2, CRP, CYBA, CYP24A1, EDN1, ELANE, ESR1, F10, FCGR2B, FOXC1, FLNA, FSHMD1A, GJA4, GPX3, GSTT1, IL4, IL17A, IL18, CXCL10, ITGA2B, JAK2, MDK, MMP1,
MMP8, MMP9, MTR, MYH11, NFKB1, NOTCH1, OLR1, PON1, PPARG, HTRA1, MOK, RENBP, S100A4, ACSM3, SAI1, SELE, SELP, ITSN1, SPP1, STAT3, TCF7L2, TGFBR1, UCP2, VWF, PLA2G7,
APOL1, CD84, ADIPOQ, CARTPT, POSTN, ADAMTS7, MMRN1, ATP6V0A2, PADI4, GCA, SAMHD1, UGT1A1, DYM, CHDH, SLC2A9, RNF213, VKORC1, DHX40, DGAT2, PCSK9, COPD, HES5, NCF1, LOC102724560

UMLS: C0852949
